GO term: D-glucarate catabolic process
Species: Aspergillus nidulans FGSC A4
Database: Gene Ontology annotations
Description: The chemical reactions and pathways resulting in the breakdown of D-glucarate, the D-enantiomer of glucarate.
Identifier: GO:0042838
Synonyms: D-glucarate breakdown; D-glucarate catabolism; D-glucarate degradation; saccharate catabolic process; saccharate catabolism
Parent terms: is a carbohydrate catabolic process; is a aldaric acid catabolic process; is a D-glucarate metabolic process
Aspect: biological process
Evidence codes: IBA biological aspect of ancestor

Genes annotated directly (1):
- ANIA_00613 (glucarate dehydratase family protein): involved in, IBA
